Organism: Mus musculus
Source: Mouse Genome Informatics, Mammalian Phenotype annotations of single-gene genotypes

Genes whose perturbation gives this phenotype (16):
- Agr2 (anterior gradient 2): Agr2<tm1.1Lex>/Agr2<tm1.1Lex> PMID:23209296
- Atp7a (ATPase, copper transporting, alpha polypeptide): Atp7a<Mo-ml>/Y
- Cirsr (corepressor of RBPJ and splicing regulator): Cir1<tm3a(KOMP)Wtsi>/Cir1<tm3a(KOMP)Wtsi>
- Cmip (c-Maf inducing protein): Cmip<tm1a(EUCOMM)Wtsi>/Cmip<tm1a(EUCOMM)Wtsi>
- cy (crinkly tail): cy/cy PMID:536693
- Gnai2 (G protein subunit alpha i2): Gnai2<tm1Lbi>/Gnai2<tm1Lbi> PMID:8613481
- Il10 (interleukin 10): Il10<tm1Cgn>/Il10<tm1Cgn> PMID:8770874
- Il10rb (interleukin 10 receptor, beta): Il10rb<tm1Agt>/Il10rb<tm1Agt> PMID:9463407
- Mycn (Mycn proto-oncogene, bHLH transcription factor): Mycn<tm1Par>/Mycn<tm1Par> PMID:1459449
- Ret (ret proto-oncogene): Ret<tm1Cti>/Ret<+> PMID:16565500
- Runx3 (runt related transcription factor 3): Runx3<tm1Yg>/Runx3<tm1Yg> PMID:15514019
- Slc5a1 (solute carrier family 5 (sodium/glucose cotransporter), member 1): Slc5a1<tm1.1Koep>/Slc5a1<tm1.1Koep> PMID:22124465
- Smad4 (SMAD family member 4): Smad4<m4Mag>/Smad4<+> PMID:16518688
- St6galnac1 (ST6 (alpha-N-acetyl-neuraminyl-2,3-beta-galactosyl-1,3)-N-acetylgalactosaminide alpha-2,6-sialyltransferase 1): St6galnac1<em1Len>/St6galnac1<em1Len> PMID:35303419
- Tcra (T cell receptor alpha chain): Tcra<tm1Mom>/Tcra<tm1Mom> PMID:18242214
- Tlx2 (T cell leukemia, homeobox 2): Tlx2<tm1Sjk>/Tlx2<tm1Sjk> PMID:9176491; Tlx2<tm1Htno>/Tlx2<tm1Htno> PMID:9259577

Further genes annotated to more specific terms (234):
6820408C15Rik, Abcb1a, Abl1, Ace2, Actg2, Adamdec1, Adamts18, Aebp2, Afdn, Ahr, Akr1b8, Anp32b, Anxa1, Ap2s1, Apc, Araf, Arhgap17, Aspscr1, Atp5if1, Axin1, B3gnt6, Bap1, Bcam, Bdnf, Btbd8,
Bub1b, C1qtnf1, Camkv, Cartpt, Casp2, Cbx2, Ccl28, Cdx2, Ceacam1, Cftr, Chsy1, Chtop, Clmp, Cnr2, Cplane1, Cpne7, Crbn, Ctrc, Cyld, Cyrib, Dact1, Dh, E2f4, Edn3, Ednrb,
Efemp1, Egfr, Enpp3, Epcam, Eppin, Errfi1, Esr2, Evc2, Fads6, Fam227b, Fam3d, Fem1a, Fermt1, Ffar2, Fgf10, Fgf9, Fgfr2, Fndc4, Fnip1, Fpr2, Fpr3, Frem1, Gast, Gatm, Gdf11,
Gdnf, Gfus, Gimap5, Gli3, Gm14496, Gopc, Got2, Gpa33, Gpr35, Gt(ROSA)26Sor, Guca2a, Gucy1b1, Hdac2, Hoxa13, Hoxd, Hoxd13, Hr, Ica1, Ica1l, Igf2bp1, Ihh, Il17re, Il19, Il2, Il22,
Il25, Il2ra, Il2rg, Il6st, Irag1, Jak3, Kbtbd12, Kcnn4, Kif16b, Kif26a, Kit, Klf4, Klf5, Klrb1, Kras, Krt8, Lefty2, Lep, Lmna, Lncucc1, Loxl1, Lpo, Ltb, Ltbp4, Lypd8,
Man2a1, Map3k8, Mark2, Mcm2, Mgat2, Mgst2, Mir139, Mirc32, Misp, Mllt10, Mlxipl, Msh2, Muc2, Myc, Myoz1, Ndst4, Nfil3, Nfkb1, Nkx2-3, Nlrp6, Nr1h4, Nr5a2, Nup35, Or1e1c, Or1e32,
Pan3, pbdl, Pcsk5, Plau, Plg, Ppia, Pramel12, Prkdc, Prox2, Psmb11, Pten, Ptgs1, Ptgs2, Ptprt, Pycard, Rad23b, Raph1, Rasa1, Rela, Retnlb, Ripk1, Rit1, Rnf20, Rorc, Runx1t1,
Sall4, Sav1, Scmh1, Sema6c, Sestd1, Sgo1, Shfl, Shh, Six1, Slc12a2, Slc12a5, Slc17a8, Slc19a1, Slc22a4, Slc26a3, Slc29a3, Slc44a4, Slc49a4, Slc4a4, Slc9a3, Slc9a8, Sls, Smad3, Sox10, Srpk3,
Stk11, Stx2, Tbl1xr1, Tcf7l2, Tfr2, Tgfb1, Thg1l, Tle4, Tlr2, Tlr4, Tlr5, Tmcc2, Tmem132a, Tmem248, Tmem258, Tmpo, Tnfaip8, Trim31, Trp53, Trp53inp1, Trp63, Ttll3, Tvp23b, Uqcrh, Ush1c,
Vdr, Vipr1, Wnt10b, Wnt5a, Wrnip1, Yipf6, Zfp398, Zfp61, Zranb1

Phenotype: abnormal large intestine morphology
any structural anomaly of the portion of the digestive tube extending from the ileocecal valve to the anus, consisting of the cecum, colon, rectum and anal canal
Identifier: MP:0000489
Synonyms: abnormal intestinum crassum
Parent terms: is a abnormal intestine morphology
Child terms with annotated genes: abnormal rectum morphology (45); abnormal cecum morphology (82); abnormal colon morphology (143); abnormal large intestine placement (3); abnormal large intestine crypts of Lieberkuhn morphology (54); increased large intestine length (2); decreased large intestine length (25); dilated large intestine (27)
